# PMC6826306 F6

Organism: Homo sapiens
Source: Enrichr library PFOCR Pathways 2023
Set type: genes read from a pathway figure of a published paper
Resource: https://pfocr.wikipathways.org/

Genes (16):
CD40, BLNK, RAG2, RFXANK, CD8A, ELL, AIRE, ADA, LCK, TAP2, CD4, ICOS, IL2RG, ZAP70, CD19, UNG

Study: PMC6826306
